# regulation of cytosolic calcium ion concentration

Organism: Mus musculus
Source: miEAA, miRPathDB GO Biological process mature

microRNAs (5):
mmu-miR-3073a-3p, mmu-miR-3074-1-3p, mmu-miR-466b-5p, mmu-miR-466c-5p, mmu-miR-466o-5p
